Relations of Homo sapiens CRTC2 in curated interaction databases, through Pathway Commons

CRTC2 interacts with ACTR2 (BioGRID) [PMID 35271311]; ARL6IP6 (BioGRID) [PMID 35271311]; ATF6 (IntAct/DIP) [PMID 19543265]; ATPAF2 (IntAct/BioGRID) [PMID 32296183]; CBY1 (IntAct/BioGRID) [PMID 27173435]; CCDC57 (IntAct/BioGRID) [PMID 32296183]; CDC23 (IntAct/BioGRID) [PMID 32296183]; CDKN1A (BioGRID) [PMID 23443559]; CEP250 (BioGRID) [PMID 23443559]; CGN (IntAct/BioGRID) [PMID 27173435]; CLTC (IntAct/BioGRID) [PMID 26496610]; COP1 (BioGRID) [PMID 17805301]; CREB1 (IntAct/BioGRID) [PMID 32296183]; CREBBP (IntAct) [PMID 17476304]; DDA1 (BioGRID) [PMID 37689310]; DTX2 (BioGRID) [PMID 35198878]; EGLN3 (IntAct/BioGRID) [PMID 26972000]; EP300 (BioGRID) [PMID 17476304]; GIGYF1 (IntAct/BioGRID) [PMID 27173435]; GTSE1 (IntAct/BioGRID) [PMID 26496610]; H3C1 (BioGRID) [PMID 19279000]; H3C10 (BioGRID) [PMID 19279000]; H3C11 (BioGRID) [PMID 19279000]; H3C12 (BioGRID) [PMID 19279000]; H3C2 (BioGRID) [PMID 19279000].
CRTC2 interacts with H3C3 (BioGRID) [PMID 19279000]; H3C4 (BioGRID) [PMID 19279000]; H3C6 (BioGRID) [PMID 19279000]; H3C7 (BioGRID) [PMID 19279000]; H3C8 (BioGRID) [PMID 19279000]; HDAC2 (BioGRID) [PMID 30737378]; HECW2 (BioGRID) [PMID 24163370]; HNRNPH1 (BioGRID) [PMID 26760575]; INS (BioGRID) [PMID 32457219]; ITPR1 (IntAct/DIP) [PMID 22495310]; KCTD3 (IntAct/BioGRID) [PMID 27173435]; KIF13B (IntAct/BioGRID) [PMID 27173435]; KSR1 (IntAct/BioGRID) [PMID 27173435]; LGALS3BP (BioGRID) [PMID 23443559]; LRFN1 (IntAct/BioGRID) [PMID 27173435]; MDM2 (BioGRID) [PMID 27362806]; MEIS1 (IntAct) [PMID 20159610]; MFHAS1 (IntAct/BioGRID) [PMID 29513927]; NEDD1 (BioGRID) [PMID 23443559]; NEDD4 (IntAct/BioGRID) [PMID 35044719]; NONO (IntAct/DIP) [PMID 18077367]; NTAQ1 (IntAct/BioGRID) [PMID 28514442, 33961781]; NUP35 (BioGRID) [PMID 32344865]; PIP (BioGRID) [PMID 33961781]; PPP3CA (BIND/BioGRID/HPRD) [PMID 15454081, 27990298].
CRTC2 interacts with PPP3CB (IntAct/BioGRID) [PMID 28514442]; PPP3CC (IntAct/BioGRID) [PMID 28514442, 33961781]; PPP3R1 (IntAct/BioGRID) [PMID 28514442, 33961781]; PRKAA1 (BioGRID) [PMID 22462548]; RC3H2 (BioGRID) [PMID 30209976]; SAMD4B (BioGRID) [PMID 29395067]; SIK1 (IntAct/HPRD) [PMID 16306228]; SIK2 (BIND/BioGRID/HPRD) [PMID 15454081, 22462548, 29211348]; SIK3 (IntAct/HPRD) [PMID 16306228]; SUFU (IntAct/BioGRID) [PMID 32296183]; TLE3 (BioGRID) [PMID 37689310]; TP53 (BioGRID) [PMID 23443559]; TRAF6 (BioGRID) [PMID 27990298]; TRIM25 (BioGRID) [PMID 29117863]; XPO1 (BioGRID) [PMID 26673895]; YWHAB (BIND/IntAct/BioGRID/HPRD) [PMID 15324660, 15454081, 24255178, 28514442, 33961781, 35271311 and 1 more]; YWHAE (IntAct/BioGRID) [PMID 28514442, 35271311, 36931259]; YWHAG (IntAct/BioGRID/HPRD) [PMID 15324660, 17353931, 28514442, 33961781, 35271311, 36931259]; YWHAH (IntAct/BioGRID) [PMID 28514442, 33961781, 35271311, 36931259]; YWHAQ (IntAct/BioGRID) [PMID 15454081, 17353931, 23444366, 28514442, 33961781, 35271311 and 1 more]; YWHAZ (IntAct/BioGRID/HPRD) [PMID 16306228, 28514442, 33961781, 35271311, 36931259]; ZBTB21 (IntAct/BioGRID) [PMID 27173435]; ZNF449 (BioGRID) [PMID 27362806]; ZRANB1 (BioGRID) [PMID 35944360].